GO0043405 regulation of map kinase activity
Homo sapiens, miEAA, miRWalk GO mature

microRNAs (18):
hsa-miR-106b-5p, hsa-miR-10b-5p, hsa-miR-122-5p, hsa-miR-124-3p, hsa-miR-1297, hsa-miR-192-5p, hsa-miR-193a-3p, hsa-miR-193b-3p, hsa-miR-215-5p, hsa-miR-24-3p, hsa-miR-26b-5p, hsa-miR-31-5p, hsa-miR-335-5p, hsa-miR-503-5p, hsa-miR-511-5p, hsa-miR-744-5p, hsa-miR-98-5p, hsa-miR-99a-5p
